# EGR4 (early growth response 4)

Organism: Homo sapiens
Source: ChEA3 tissue library, lymphatic
Content: genes co-expressed with the factor in samples of this tissue

Co-expressed genes (300):
DUSP2, HSPA1B, UBC, ASTL, JUND, HSPA1A, DNAJB1, SLC7A5, TNFSF9, JUN, DUSP8, TSC22D3, WNT1, GZMM, C17orf107, HSPA6, DUSP1, TBX21, KLRF1, KRTAP12-3, IER5, AC006449.1, AC006449.2, BICD1P1, PPP1R15A,
RP11-548K12.7, DNAJA4, CST7, CD69, RP11-779O18.2, RPL7P50, ACTRT3, DUSP5, CRTAM, RUNX3, ZDHHC20P1, RTP5, PTGER4, PRR7, GNAO1, FBXL14, CH17-8C20.5, HSPA7, CD160, DLX2, NEUROG2, KLRC4, TERF2IP, IL17C, GZMH,
METRNL, MRPL10, GZMK, TRBV10-1, FOXD2, EIF4A3, HSPD1, HSP90AA1, RP11-455B2.9, PMAIP1, WNT10B, NSMCE3, TCEAL5, TULP2, RGS1, TRGV11, AREG, TNFAIP3, MYBL1, MCL1, ZFP36L2, S1PR5, SRSF7, TAGAP, PIGA,
RP13-93L13.1, PPP1R15B, RP11-335F8.2, CALY, JOSD1, PLCH2, ATG2A, AC004985.12, USP8P1, FCRL6, PDZD4, CFAP184, CHORDC1, CCL3L1, HSPD1P18, RP5-892F13.2, POU3F1, MATK, ABHD17A, RGS2, ORAI1, SYTL3, TSPYL2, FTH1P22, MAFA,
RP11-216L13.21, RPL9P29, RP11-475C16.1, TRBV6-4, TGFB1, RPL4P1, IGHE, TSEN54, IL12A, MAGEE1, ENC1, KRTAP16-1, NAP1L2, HCG4P5, C19orf84, DNAJA1, TRBV7-6, TRBV6-8, CCL4L2, HMCES, UBE2S, IGLV10-67, PRDM1, MTCYBP21, IL31,
ZNF331, ESPNP, ARL4C, CBX3P2, FAM131B, NFKBIZ, EIF1P4, RPS2P24, HSPH1, DGKQ, PER1, SLC34A1, FGF4, BTG1, IER2, BRD2, AC118758.1, CDHR1, RP11-289I10.2, NLRP3, PLK3, EHD1, ALOXE3, LL22NC03-30E12.13, CLDND2,
SLC75A1, IGKV2D-23, RP11-259G18.1, LL0XNC01-240C2.1, SMAD7, TTC16, TRAV6, DTHD1, CTB-127M13.1, NRBF2P2, ARF6, IGLVVI-22-1, SNX33P1, TRAV1-2, TATDN2, HSPB1, RP11-432M8.8, TRBV6-3, FOXJ1, RP11-811I15.1, HCG4, CHKB-CPT1B, SYNGAP1, ZFAND2A, H2BC20P,
IFFO2, GML, SPINDOC, RP11-686D22.10, SRRT, BRSK1, CCNHP1, TRAF4, KLF2, PARP8, CYCSP25, OTUD1, FCHSD1, DEDD2, RAB9A, CCDC184, ZNF10, RBM38, CCL20, CLDN23, RASGEF1A, LTK, CMTM3, ATP1A3, NFKBID,
RP1-34B20.4, POLG, CXCR4, WASF5P, RP11-702F3.2, TRAV14DV4, VPS37B, HNRNPA0, PNMA3, TRBV7-3, CCL5, EMD, PDCD1, MTND6P21, STRCP1, DNAJB6, PBX4, RP11-23B7.4, ZC3H12A, PIP4K2A, TAL2, HNRNPL, C4orf50, TMEM244, RP11-119H12.4,
NSG1, CLK1, CTD-2501O3.2, SLBP, JUNB, RPS2P5, TRH, TRBV7-9, AL590763.5, ZNF628, CITED2, LOC401913, SAPCD2P4, TRAV3, TMX4, PHF1, CH507-42P11.8, B3GAT1, VSIG8, MTFP1, GNL1, LPAR2, TECR, KRTAP5-1, CCL3L3,
PFKFB3, ULBP2, USP11, RHOXF1, CD8A, ARC, SIGLEC18P, HPCAL1, DENND1C, CTD-2587H24.1, LIME1, RNF139, RP3-407E4.2, SNRPCP16, POFUT2, GLIPR1, KMT5C, RP11-730A19.9, AUTS2, DGKZ, MAP3K10, SMIM35, CCL4, CTB-50E14.5, RPL31P47,
GAGE10, CTD-2547E10.3, RP11-216P6.2, ANKRD13D, CLUHP4, MTND5P1, RP11-274B21.4, ZDHHC18, HCG4P11, FGFBP2, STK17A, RP11-34P13.16, XXBAC-BPG248L24.10, HLA-F, SOCS1, IGKV1D-22, NDUFS5P3, MRPL48P1, FBXO33, TSPOAP1, RP11-168J18.6, IGLV3-13, ERF, HSPE1, BTG3
